Organism: Aspergillus nidulans FGSC A4
Source: Gene Ontology annotations
Aspect: molecular function
Evidence codes: IBA biological aspect of ancestor; IDA direct assay; IEA electronic annotation

Genes annotated directly (4):
- ANIA_01273 (protein cbhD): enables, IEA
- cbhA: enables, IBA; IEA
- cbhB (protein cbhB): enables, IDA PMID:1684480; IBA; IEA
- cbhC (protein cbhC): enables, IDA PMID:16844780; IDA PMID:1684480; IEA

GO term: cellulose 1,4-beta-cellobiosidase activity
Catalysis of the hydrolysis of (1->4)-beta-D-glucosidic linkages in cellulose and cellotetraose, releasing cellobiose from the non-reducing ends of the chains.
Identifier: GO:0016162
Parent terms: is a hydrolase activity, hydrolyzing O-glycosyl compounds
